microRNA set: mitochondrial pyruvate dehydrogenase complex (GO:0005967)
Species: Homo sapiens
Database: miEAA, GO Annotations indirect mature

microRNAs (86):
hsa-miR-6733-5p, hsa-miR-326, hsa-miR-20a-5p, hsa-miR-520d-3p, hsa-miR-98-5p, hsa-miR-320a-3p, hsa-miR-3681-3p, hsa-miR-4761-5p, hsa-miR-3148, hsa-miR-627-3p, hsa-let-7b-5p, hsa-miR-186-3p, hsa-miR-106a-5p, hsa-miR-373-3p, hsa-miR-193b-3p, hsa-miR-21-5p, hsa-miR-4731-5p, hsa-miR-17-5p, hsa-miR-320e, hsa-miR-520h, hsa-miR-6739-5p, hsa-miR-15a-5p, hsa-miR-520a-3p, hsa-miR-615-3p, hsa-miR-4482-3p,
hsa-miR-520e-3p, hsa-miR-520g-3p, hsa-miR-526b-3p, hsa-miR-25-3p, hsa-miR-6752-3p, hsa-miR-20b-5p, hsa-miR-22-3p, hsa-miR-5589-5p, hsa-miR-302d-3p, hsa-miR-26b-5p, hsa-miR-498-5p, hsa-miR-6844, hsa-miR-4732-5p, hsa-miR-27b-3p, hsa-miR-8085, hsa-miR-5089-5p, hsa-miR-4668-5p, hsa-miR-191-5p, hsa-miR-410-3p, hsa-miR-29c-3p, hsa-miR-181d-5p, hsa-miR-6747-3p, hsa-miR-302a-3p, hsa-miR-1295b-3p, hsa-miR-99a-5p,
hsa-miR-4646-5p, hsa-miR-519d-3p, hsa-miR-302b-3p, hsa-miR-3153, hsa-miR-93-5p, hsa-miR-512-3p, hsa-miR-204-3p, hsa-miR-96-3p, hsa-miR-520b-3p, hsa-miR-877-3p, hsa-miR-372-3p, hsa-miR-16-5p, hsa-miR-27a-3p, hsa-miR-5192, hsa-miR-610, hsa-miR-106b-5p, hsa-miR-190a-3p, hsa-miR-6506-5p, hsa-miR-150-5p, hsa-miR-3674, hsa-miR-6731-5p, hsa-miR-128-3p, hsa-miR-181b-5p, hsa-miR-520c-3p, hsa-miR-130b-5p,
hsa-miR-216a-3p, hsa-miR-10b-5p, hsa-miR-302c-3p, hsa-miR-7159-3p, hsa-miR-6832-5p, hsa-miR-513a-5p, hsa-miR-556-5p, hsa-miR-1260b, hsa-miR-619-5p, hsa-miR-6778-3p, hsa-miR-302e
